Kimura disease
Homo sapiens, Enrichr library Rare Diseases GeneRIF ARCHS4 Predictions

Set type: genes associated with a disease
Resource: https://www.ncbi.nlm.nih.gov/gene/about-generif

Genes (200):
ABCD1, ABR, ACADVL, ACP2, ACP5, ACSL1, AGPAT3, AMPD3, ANAPC2, ANXA11, ARAP1, ARHGAP31, ARHGEF10L, ARHGEF11, ARHGEF2, ARL8A, ARSA, BCL3, C1QA, C1QC, C1R, C1S, C3AR1, CAPZB, CCR1,
CCR5, CD14, CD163, CD4, CD68, CD81, CEBPB, CHMP4B, CLCN7, CMKLR1, CREG1, CSF1R, CTDSP1, CTSA, CTSB, CTSD, CTSH, CTSZ, CXCL16, CYP27A1, DENND5A, DNM2, EFHD2, EHBP1L1, EHD1,
ELF4, EMILIN2, EML3, ENG, FAM20C, FBRS, FCGRT, FOSL2, FURIN, GAA, GAK, GNAI2, GNS, GPR84, GRAMD1A, GRAMD4, GRINA, GRN, GSN, H6PD, HCK, HELZ2, ICAM1, IFI30, IFNGR2,
IGF2R, IL13RA1, INF2, ISY1-RAB43, ITGAX, KCNQ1, KLF13, LAMB2, LAMP1, LGALS9, LILRB2, LILRB4, LILRB5, LRP1, LRP10, MAN2B1, MAN2C1, MAP2K3, MAPKAPK2, METRNL, MGAT1, MINK1, MMP14, MMP19, MOB3C,
MSC, MVP, MYO9B, NAGLU, NCF2, NFE2L1, NFKB2, NINJ1, NPL, NUCB1, OGDH, OGFR, OSCAR, PACSIN2, PARP10, PFKFB3, PIK3R5, PILRA, PIM3, PLAUR, PLEKHM2, PLEKHO1, PLEKHO2, PLXND1, PNPLA6,
PPARD, PPP1R12C, PPP1R18, PPP1R9B, PRKACA, PRKCD, PSAP, PXDC1, RAB35, RAB5C, RALGDS, RAPGEF1, RASSF4, RELB, RHOQ, RNF19B, RXRA, SBNO2, SDF4, SECTM1, SIGLEC1, SIGLEC9, SIRPA, SLC15A3, SLC38A10,
SLC43A2, SLC49A3, SLC66A2, SLCO2B1, SPHK1, SPI1, SPSB1, SQOR, SRC, STAB1, STAT3, STAT6, STK40, STX11, SUN2, TAOK2, TBC1D2B, TCIRG1, TEP1, TFE3, TGOLN2, TICAM1, TLN1, TLR2, TMBIM1,
TMEM127, TMEM259, TMEM63B, TNFAIP2, TNFRSF14, TNFRSF1A, TNFRSF1B, TNIP1, TNS1, TNS3, TOM1, TPCN1, TPP1, TRIM25, TRIP10, TYMP, UNC93B1, USF2, VASP, WDR81, WDTC1, ZC3H12A, ZNF710, ZNF865, ZSWIM8
